Organism: Homo sapiens
Source: Harmonizome dataset GeneRIF Biological Term Annotations
Set type: biological term
Association: gene-biological term associations from literature-supported statements describing functions of genes
Measurement: association by literature curation

Genes (33):
ABCB1 ABCC2 ABCG2 APTX BRAF CEACAM5 CES1 CES2 CYP3A4 DPYD EGF FAS FCGR2A FCGR3A KRAS MBL2 MDM2 MIR451A NDRG1 NFKB1 NR1I2 PTEN SLC22A1 SULF2 TNFSF10
TOP1 TP53 TPMT TYMS UBE2I UGT1A1 WRN XRCC1

Gene list: irinotecan
